Organism: Rattus norvegicus
Source: Rat Genome Database disease ontology annotations
Evidence codes: ISO sequence orthology

Genes annotated directly (3):
- Kat6a (lysine acetyltransferase 6A): ISO from OMIM; ISO from ClinVar PMID:17374998
- Osm (oncostatin M): ISO from ClinVar PMID:25741868
- Cog6 (component of oligomeric golgi complex 6): ISO from ClinVar PMID:25741868

Disease: Arboleda-Tham syndrome
An autosomal dominant intellectual developmental disorder that has material basis in an autosomal dominant mutation of the KAT6A gene on chromosome 8p11.21.
Identifier: DOID:0070062
Synonyms: ARTHS; autosomal dominant intellectual disability-craniofacial anomalies-cardiac defects syndrome; autosomal dominant mental retardation 32; autosomal dominant non-syndromic intellectual disability 32; KAT6A-RELATED CONDITION; KAT6A-RELATED DISORDERS
Parent terms: is a autosomal dominant intellectual developmental disorder; is a microcephaly; is a syndrome; is a Multiple Abnormalities; is a Developmental Disabilities
